Organism: Homo sapiens
Source: ChEA3 tissue library, colon
Content: genes co-expressed with the factor in samples of this tissue

Co-expressed genes (300):
DMD, ABCA6, LPP, STARD9, RNF150, FOXP2, NRXN3, RYR3, RNF180, LMO3, NECAB1, SETBP1, SLMAP, BMPR1A, LSAMP, NEGR1, PLEKHH2, POPDC1, ACACB, PEG3, BNC2, TTC28, PDE3B, DIXDC1, PRUNE2,
GALNT17, RUNX1T1, CLIP1, AKAP6, PTCHD1, SORBS1, PYGO1, PPP1R12B, CCBE1, SCHIP1, TBC1D1, ABCA9, SVIL, FBXO32, ZNF208, HYDIN2, PGM5, CACNA2D1, ZNF652, ANK2, NLGN1, KCNMA1, SCN7A, KIAA0408, PRDM5,
NPHP3, LARGE1, ATP1A2, MYLK, CACNA1C, STON1, MEIS1, SECISBP2L, DMAC2L, MAB21L2, DGKB, EPHA6, LDB3, PTGIS, ARHGEF26, PGR, TNS1, SYNE1, LONRF2, ANGPTL1, PDZRN4, AC013461.1, MPPED2, PDZRN3, DPP6,
FILIP1, PDE4DIP, MYOCD, NT5DC3, HIF3A, GTF2IRD2B, ATP2B4, PRKAA2, RBSN, DDR2, SORCS1, LRIG1, HOOK3, HLF, ABCA1, DZIP1, CFL2, SLIT2, MAGI2, RBMS3, CADM2, MYEF2, RNF217, OLFML2A, NFIA,
SEMA3E, TGFBR3, PALLD, PCSK7, KANK2, FAT4, TFDP2, ASB5, ANKS1B, RYR2, CPED1, PARD3B, SLC8A1, PRDM6, KLF8, TMEM106B, ZC3H6, METTL24, KCNMB1, ICA1L, CACNB2, PPP1R12A, ZNF83, EPHA7, ASPA,
PIK3C3, ANTXR2, PLEKHM3, PRELP, MSRB3, LRCH2, PCMTD1, MAMDC2, RBFOX3, DNAAF9, RERG, SV2B, NOS1, ZNF542P, NCAM2, ZYG11B, MYO9A, NOVA1, FBXL20, KCNB1, TIGD1, SLC16A7, PLEKHA5, PRKCA, SZT2,
SYNPO2, PLN, DCHS2, ZNF37BP, CDON, DAAM1, ITIH5, ADCY2, ZBTB37, GK5, LRP1B, CEP126, ARHGAP6, KANK1, AKT3, NIBAN1, ITPR1, TSPYL3, NFX1, ACSS3, ZFP14, SLC25A16, RP3-403A15.5, ULK2, FERMT2,
MEIS2, EVI5, PCDHGB8P, SYNM, GDNF, CC2D2A, GJC1, TACR2, CNGA3, RPL7L1P9, ZNF333, PLEKHA1, MIGA1, CPLANE1, TSHZ2, ZNF532, ITGA1, VSTM4, ZNF626, PCDHGB6, KCTD18, ZNF483, C3orf70, CASQ2, ARHGEF9,
ZNF470, RP11-453N18.1, COL28A1, CLASP2, ZDHHC15, PLCD4, CTNNA3, DBT, HIPK3, POU5F2, AAK1, RUFY3, COL21A1, PURA, ZNF667, DYNC2H1, PPP2R3A, ARHGAP28, ZNF264, FGF13, KAT6B, PTBP2, ACTG2, TMTC2, COLEC12,
WDR17, ADCYAP1R1, ZNF844, STK33, ADH1B, CHD9, ZNF471, MPV17L, ZEB1, AC019070.1, KCNN3, ZNF493, DIP2C, SLC7A14, MTMR9, CLN5, TRMT9B, AMOTL1, AC000367.1, TTC7B, CPXM2, SPTLC3, ZNF549, CCDC144A, ARID1B,
MACF1, MICU3, KLF9, UNC80, CCDC30, FGFR2, HSPB8, TOGARAM1, GPR155, ADCY5, TACC2, ACTA2, FOXP1, DPYSL3, CSRP1, GHR, ZNF559, ZNF480, DELEC1, PBX3, RNF115, IGF1R, SEMA3C, FNTA, EFCAB6,
POLK, SLC1A6, PDE5A, ZNF891, RP11-9J18.1, RICTOR, ZNF280D, MYOM1, FBXO15, DNAJC18, REV3L, GUCY1B1, LRCH3, CHRDL1, SLC30A4, PTGR3, GPALPP1, PDK4, ZNF571, COL24A1, ERVW-1, ADAM32, TMEM35A, BEND6, ZNF233

Transcription factor: PBX1 (PBX homeobox 1)
